Gene list: Infective endocarditis
Species: Homo sapiens
Database: Enrichr library DisGeNET
Set type: genes associated with a disease
Resource: https://www.disgenet.org

Genes (33):
AQP9, CCDC6, FN1, S100A11, PLG, SELE, CYP4V2, IL23A, DCAF7, ITGA2B, SIPA1, ADAMTS13, TLR6, CASP9, TLR2, TREM1, GAPDH, MMP12, TLR1, IL6, FCGR2A, SFTPA2, IL1B, ENO1, IL10,
TLR4, SFTPA1, SLC9A6, TST1, SSRP1, SERPINH1, TNF, ICAM1
